# BHLHE40 (basic helix-loop-helix family member e40)

Organism: Homo sapiens
Source: ChEA3 tissue library, colon
Content: genes co-expressed with the factor in samples of this tissue

Co-expressed genes (300):
ZFP36, NFKBIA, PFKFB3, NR4A2, KDM6B, EGR2, NR4A3, GPR183, TNFAIP3, NFKBIE, ICAM1, C17orf107, PRDM1, C1QL2, CD83, CXCR4, ZNF331, REC8, MAP3K8, RPL32P1, GDF15, SERPINB9, HLA-DPA1, PLAUR, FCER1A,
HLA-DPB1, IL18BP, HLA-DQB1, SCN4B, HLA-DOA, CIITA, CD80, SSXP10, CLEC4F, CXCL2, OR52J1P, FLT3, CD1E, HLA-DMA, CCL3L1, RP13-228J13.8, MPEG1, ATF3, NFKB1, HILPDA, NFKBIZ, MRPL37P1, ASTL, PPP1R15A, RP11-254B13.4,
PTGS2, PHACTR1, TMEM273, NR0B2, HLA-DRA, TICAM1, TRAF1, PSMD8P1, SFMBT2, NFKBID, DDIT4, CH17-8C20.5, HLA-DRB4, SLAMF8, SLAMF7, RP11-34E5.4, KCTD9P1, KLF3P1, LCN9, XXBAC-B444P24.10, ADA2, NONOP2, NFIL3, KCNK16, RGS1,
TTYH2, CCL3L3, OR2T7, CYSLTR2, CCL22, QRSL1P3, IRAK2, AC010733.5, CREM, PNRC1, RASGEF1B, DUSP10, ELMO1, C10orf71, FCGR2C, FOSL2, HLA-DPA2, CD1C, CYRIA, NANOGP4, LY9, TIFAB, CDC42EP2, CCL3, DUSP2,
SNAI1, NLRP3, SEMA7A, CD1B, CCL4L2, IL1B, RP11-404F10.6, RAPGEF1, LRRC18, RHCG, RPS16P5, RP11-460E7.8, CCL4, TAMALIN, PIM1, ZC3H12A, CXCL16, OR5M5P, HLA-DQB2, MYADM, KRTAP4-2, RP11-404O13.4, GPR132, HLA-DMB, PHACTR2P1,
CSF1R, CNGA4, MTCYBP3, NFATC2, THBD, CSRNP1, HLA-DRB9, ADGRE4P, CD207, ETV3, IGHEP2, PER1, ZNF415P1, PTPRE, CLEC10A, RP11-638I2.10, LDLRAD4, MMP19, OTUD1, WDFY4, PDLIM1P4, SAMSN1, MTRNR2L11, ZNF366, GTPBP1,
USP36, DOCK10, CCRL2, RP11-12A2.1, SH2B3, GLA, YBX1P8, KLF6, TNF, HIVEP3, OR2T2, FAM180B, OR10J2P, USP17L6P, LCN15, BCL3, RP11-470B22.1, OR5B21, OR9Q2, SSX5, C5orf58, ADAM28, RP13-228J13.6, ERN1, XCR1,
AHR, RAX, ADPRH, CD86, NINJ1, OR7E100P, RP11-925D8.3, CEL, ETV6, ST18, RP11-1109M24.13, ENTPD1, PLEKHG2, RPS26P21, G0S2, EIF4EP1, KLHL6, CLIC6, MTND4P14, MTCO1P1, RIPK2, CLEC9A, NUCLEOLINP2, CCR5, FGD2,
OXCT2, NDEL1, FPR3, CH507-42P11.8, RP11-95M15.2, U82671.8, BPIFB1, ZHX2, HIVEP2, CAP2P1, ARL5B, NPC1L1, PLA2G7, SEZ6L2, MAN2B1, LIPN, IRF8, ADM, CTSH, GPX6, MTCYBP23, SLED1, ZMIZ1, PLK3, IL10RA,
UVRAG, RPS23P8, NCOA7, BACH1, MAGEC3, MTCO3P31, ZFP36L1, MARK2P8, PPP1R15B, GPR84, BTN2A2, PRMT2IP, ARL4C, PRR30, MTATP6P17, CRLF2, CD4, MTND5P32, RP11-404F10.5, TAF9BP1, LL22NC03-24A12.9, AOAH, GCNT1P3, BATF3, HLA-DRB8,
SAT1, DSE, SOCS3, CXCL3, ANKRD37, DUSP1, CYP11A1, ARID5A, LCP2, EGR3, HIVEP1, OR2AT4, ZEB2, IL1A, MAFB, OR7K1P, RARRES1, TESK1, RP11-398A8.1, SERPINA4, FAM110A, RP11-444K7.8, EIF4E1B, NR4A1, VAC14,
RASSF4, MS4A14, CD72, MTATP6P14, CYP2A7P1, CACNA2D3, TBC1D9, OR7E136P, NFKB2, E2F4P1, ICOSLG, LDLR, TNRC18P1, TENM4, RP11-507K12.1, EDEM1, PRMT9, FOSB, PRSS22, BTG2, CHMP1B, RP11-147B8.4, RP11-153M7.1, PRSS3P2, RP1-3E10.2
